amino acid:proton symporter activity
Xenopus tropicalis, Gene Ontology annotations

Enables the transfer of a solute or solutes from one side of a membrane to the other according to the reaction: amino acid(out) + H+(out) = amino acid(in) + H+(in).

Identifier: GO:0005280
Synonyms: hydrogen:amino acid symporter activity
Parent terms: is a amino acid:monoatomic cation symporter activity; is a solute:proton symporter activity
Aspect: molecular function
Evidence codes: IBA biological aspect of ancestor

Genes annotated directly (1):
- slc36a1 (solute carrier family 36 (proton/amino acid symporter), member 1): enables, IBA
